Transcription factor: FLI1 (Fli-1 proto-oncogene, ETS transcription factor)
Species: Homo sapiens
Database: ChEA3 tissue library, fibroblast
Content: genes co-expressed with the factor in samples of this tissue

Co-expressed genes (300):
NEFH RP11-727A23.8 RBM17P4 RP1-69E11.3 RAP1BP2 SDHDP2 PIRT RP1-21O18.3 HHIP MYCT1 CFHR4 NEFHP1 MAP4K2 NEK3 PTPRB SLC25A35 RP11-762H8.2 C2CD3 IL1A IFI44L RAPH1 TTC21A SUSD6 B4GALT1 PDE10A
BHLHE40 CXCL1 MYH13 FNDC3B HMGN2P40 RP11-480I12.2 ZFPM2 SH3RF2 CHIC2 IL6 RAB11FIP1P1 TENT4B BMX PKHD1 DMD ASAP1 ATP5PDP4 ZNF800 R3HDM1 PDLIM3 KRT18P52 GNB3 ARHGDIB TBX20 LDHAP2
ATF7 AC024082.4 ZNF197 HRH1 RPL23AP23 SCLT1 TEX13D PARD6B SRD5A1 ARHGAP31 SERPINA9 TRAPPC3L MICAL2 GBP3 HBEGF NCEH1 PAPPA XRN1 IL1B CTD-2200P10.1 WT1 LST1 BTBD9 LYG1 AC243687.1
MRPL49 SDR16C5 TM2D2 VPS4B ZNF90P1 ETS1 C3 PKN2 CCL2 B3GNT3 KLF7 RP11-17M15.2 CYP2C19 EFCAB3 TNFRSF13C PCDHA13 SYF2P1 RGSL1 MUC5AC XAF1 TXLNGY SRGN AKR1B15 OR7E31P RAD54L2
PTPRE STARD8 TEKT1 SPRN CAPS2 CT476828.21 CT476828.5 RP11-415I12.2 RPL4P6 AFAP1 INA DEFB132 MARVELD2 CFH NFIB TIE1 DSPP FRMD4A NR4A3 RASAL2 RNF149 PDLIM5 LDHAL6CP RP11-484L7.2 CCDC186
INTS4 GLUD1P5 ZPR1 FOLH1B CD300E NFATC2 AC008072.1 SULT1E1 HIVEP1 MROH4P LACTBL1 NFKBIZ TLR12P MIOXP1 RPSAP34 NWD2 BPIFB6 SPRED3 DDX18P6 PHLDB2 FABP5P12 PRKCD ACAD10 FRMPD2 DUX4L19
SINHCAFP3 MXD1 CD47 PEAR1 FOXB2 CHP2 TGFB2 GBP4 RP11-536C10.3 BGN HIGD1AP9 PARVG ELOCP24 CDH11 MROH7 CSF3 RBM22P1 SIGLEC16 LOXHD1 TCP10L2 AC008850.3 NLRP2B MAML2 CST9 KLF2P4
IDH3G CRISP1 KCNJ1 AC017081.1 AC017081.3 RP11-730B22.1 RP11-195C7.2 REXO1L1P SIRPB1 ERN1 CDCP1 FRS2 EYS RP11-453N18.1 MARK3P3 ASCL2 INHBA ULBP1 SPATA31D5P OAS2 COL4A4 CTD-2525I3.8 VPS26AP1 TMEM132C ARHGAP15
CPNE6 TRBJ2-1 PARP14 AP4B1 CDH5 NLRP6 C5orf46 RP11-49K24.9 TRIM42 OR5B1P ZNF804B PPIAP7 GPR158 FEM1C CTTNBP2NL TPH2 SERPIND1 NANOGP9 AQP2 PDCL3 AL023806.1 NXF4 SLC9C2 BTF3P6 TRBJ2-2
FAM153A GATA6 SIGLEC12 AC013444.1 IGFL4 TTC7B SYNPO GADL1 MTRNR2L10 FOXD4L5 WNT3 HDAC8 AHDC1 ADAMTS12 ERRFI1 GLIS3 TMEM182 PPIP5K2 NTM PLOD2 CR1 MECOM COL28A1 AQP12B GPR42
CREB5 NCOA7 ZNF705G LCN8 OR5BL1P FCGBP PAN3 LILRA1 ZFC3H1 MGAM2 DAO MYO18B LPCAT2 P2RY10BP FOLH1 CTSS AL513523.1 AL513523.2 RP11-438J1.1 IL1RAP TRIM53AP FAM133B B4GALNT2 ONECUT3 RP11-444E17.6
REXO1L3P PDCD10 VN1R36P IRAK2 MTRNR2L5 CAPN8 ZEB2 MYO9A PRLHR PALMD PPIAP23 HSD3BP2 SPRED2 PLEKHA2 COX20P1 COL4A1 LRRC70 HLA-F NEUROD1 CDC27P1 NRXN3 PUDPP3 PTF1A RP11-813B8.1 HTN1
